Organism: Homo sapiens
Source: Harmonizome dataset COSMIC Cell Line Gene Mutation Profiles
Set type: cell line
Association: gene-cell line associations by mutation of gene in cell line
Measurement: gene mutation by data aggregation

Genes (573):
AADACL3 AADACL4 AARS2 ABCA2 ABCA3 ABCA7 ABCA8 ABCB11 ABCC1 ABCC10 ABCC5 ABCG8 ABLIM2 ACACB ACAN ADAM30 ADAMTS14 ADCK5 ADCY2 ADD1 ADGB ADGRB3 ADGRG6 ADH6 ADRB1
AFF2 AFP AGAP1 AHCYL2 AHNAK AHNAK2 AKAP13 ALDH1A2 ALDH2 ANAPC7 ANKAR ANLN ANO1 ANO4 ANTKMT AP2A2 APEX2 APOA1 APOB APOH AQP12B ARAP1 ARHGAP29 ARHGAP31 ARHGAP36
ARID3C ARMCX5 ASPM ATAT1 ATG2A ATXN2 AVIL B4GALT3 BAHCC1 BAZ1B BAZ2A BCAS1 BCL6B BDNF BEST4 BHLHE41 BLM BLTP1 BNIP2 BRAF BSN BTBD7 C1QTNF8 CACNA1E CALHM1
CALHM4 CAMK2A CAP2 CAPN6 CAPN7 CASP8 CASR CC2D1B CCDC160 CCDC69 CCDC87 CCIN CCNB2 CD2AP CD40 CDC27 CDH23 CDKAL1 CDS1 CEP170B CERKL CES1 CFAP100 CFDP1 CGB2
CHAF1A CHAT CHL1 CIB1 CKMT2 CLIP1 CLPX CMKLR1 CNGA4 CNKSR2 CNTN2 COL4A6 COL8A1 CORO6 CPA6 CPB1 CPNE7 CRB1 CRIPT CRISPLD2 CRYBG1 CRYZ CTSB CTSD CX3CR1
CXCR3 CYP1B1 DCHS1 DCHS2 DCT DDX12P DGAT2L6 DMBT1 DNAAF2 DNAH12 DNAH14 DNAH17 DNAI7 DNMT3B DOCK11 DOCK3 DOCK5 DOT1L DPEP1 DSCAM DSP DST DSTYK DTX4 DZIP1
E2F1 EEPD1 EIF2AK3 EIF2AK4 ELFN2 ELL EMP3 EPB41L4B ERC2 ERGIC2 ERVW-1 EXOSC5 EXPH5 EYS F13A1 F9 FAM124B FAM162A FAM187B FAM27C FAM9A FANCB FASN FBF1 FBXL6
FCRL3 FGD2 FGFR4 FIGLA FLG FLG2 FLNC FNBP4 FOCAD FRG1 FRG2C FRMPD1 FRMPD4 FUT9 FYCO1 G2E3 GABRG3 GAD2 GALNT14 GCN1 GIN1 GJB3 GJC1 GLG1 GNA12
GNPTAB GOLGA1 GOLGA8H GPR176 GPR50 GRIA3 GUCY1A2 GYG2 H1-4 H2AC17 H2AC8 HCRTR2 HDAC6 HDAC9 HECW2 HEPH HGD HHLA1 HLA-B HLA-C HLTF HMCN1 HNRNPK HSPG2 HTR5A
HYDIN IFNA10 IFNL2 IFT122 IGSF10 IL22 IL22RA1 INTS11 INTS7 IQGAP1 IRAK3 IRF3 ISX ITGA9 ITGAX ITGB2 ITPR3 KALRN KATNB1 KCNA10 KDM3A KIAA1210 KIAA1671 KIF18A KIF22
KIF26B KITLG KMT2A KMT2D KRT37 KRTAP10-2 KRTAP5-10 KRTAP5-5 L1CAM LAMC1 LCTL LEMD3 LGALS4 LGALS8 LIM2 LIMCH1 LPIN1 LRIG1 LRRC17 LRRC8A LSAMP LTBP2 LTV1 LUC7L3 MACF1
MAGI2 MAN2A1 MANSC1 MAP1A MAT2B MAZ MCMBP MCTP2 MEF2A MEF2C MFSD2B MIA3 MIPOL1 MLLT1 MMP17 MON2 MPPED2 MRC2 MRGPRE MROH1 MRPL3 MSANTD4 MSLN MSTO1 MT1G
MUC12 MUC16 MUC4 MUC5AC MUC5B MYBL2 MYBPC3 NACA NAT10 NBPF10 NBR1 NCALD NCKAP5L NCOA1 NDN NDST3 NDUFB5 NELL2 NEXN NFATC2 NFE2L1 NLE1 NLRP3 NLRP8 NOL3
NR1I2 NRXN1 NRXN3 NSMCE4A NUP210 OAS1 OBSCN OC90 OR13G1 OR14K1 OR2T12 OR2T34 OR4C6 OR51B4 OR51G1 OR52A5 OR6A2 OR6C74 OR8I2 PAG1 PAGE2 PALB2 PAPOLB PARP4 PARP8
PCDH10 PCDH17 PCDHB15 PCDHGB1 PCGF5 PCNX2 PDCD1LG2 PDCD2L PDE12 PDE4DIP PDE5A PDIK1L PDZD2 PEAK1 PER1 PER3 PFKP PHIP PIGK PIGM PIK3CB PIMREG PKD1 PKD1L2 PLA2G2F
PLCB4 PLCXD3 PLEKHA7 PLEKHG1 PLK4 PLXNA3 PLXNB3 PMS2P1 POU2F3 PPFIA3 PPL PPM1J PPP1R12A PPP1R3A PPP4R1 PPP6R1 PRICKLE2 PRKCA PRKDC PRPS2 PRRC2A PRX PSD PSD3 PSG5
PTCHD3 PTPN13 PTPRG PTPRT PUM1 PXMP2 PYROXD2 R3HCC1L RAMP3 RASA4 RBL1 RBL2 RBM15 RBM44 RBP3 RELB RGS14 RGS3 RLN2 RNF213 ROBO3 RPRD2 RPS6KB2 RPS6KC1 RSKR
RSPO1 RSRC1 RTL5 RUNX2 RYR2 S100G SACK1C SALL1 SARDH SCAMP4 SCML4 SCRN1 SDCCAG8 SDK1 SEC14L3 SEMA3E SEMA3G SEMA4B SERINC4 SERPINB1 SERPINB4 SF3A1 SFMBT1 SGSM2 SHANK2
SI SLC12A7 SLC30A5 SLC30A8 SLC38A11 SLC6A18 SLC6A2 SLC6A8 SLC9A2 SLCO6A1 SLITRK5 SLITRK6 SMARCA1 SOCS6 SORL1 SOS1 SOX3 SPAG4 SPATA2L SPATC1 SPECC1 SPTA1 SPTBN4 SRCAP SRMS
SRPK2 SRR SRSF2 SSX2IP STK16 STYK1 SUPT20H SYNE1 SYNJ2 TACR2 TAF4B TANC2 TANK TAPBPL TAS1R3 TAS2R14 TAS2R31 TBR1 TDRD12 TDRD9 TENM4 TEP1 TFAP2A THBS1 THBS2
THOC6 TIMMDC1 TLR7 TM2D2 TMC7 TMCC3 TMEM220 TMEM92 TNRC18 TP53BP1 TPCN2 TPSD1 TRAPPC10 TREH TRIM24 TRIM32 TRIM41 TRIM58 TRPM2 TRPV4 TRRAP TSPYL4 TTN TUBA3C UBASH3B
UBE2E2 UBR2 UBXN4 UEVLD UGT2A1 UNC5B UNC5CL URGCP USH2A USP1 USP33 USP34 UTP14A VCAN VCL VLDLR VPS13C VPS13D VTCN1 VWA2 VWA5B2 WAPL WDR19 WDR33 WDR36
WDR54 WRAP53 XPNPEP2 YES1 ZBTB17 ZBTB18 ZCCHC8 ZDHHC11B ZFP64 ZFPM1 ZHX2 ZNF274 ZNF334 ZNF341 ZNF397 ZNF530 ZNF532 ZNF608 ZNF652 ZNF662 ZNF689 ZNF700 ZNF786

Set: SIHA
